Organism: Rattus norvegicus
Source: miEAA, GO Annotations indirect mature

microRNAs (1):
rno-miR-101a-3p

microRNA set: ureter urothelium development (GO:0072190)
